Gene set: actin binding (GO:0003779)
Species: Danio rerio
Database: FishEnrichr library GO Molecular Function 2018
Set type: genes annotated to a Gene Ontology molecular function

Genes (166):
si:ch211-203d1, pfn1, obsl1a, nav3, cobl, alpk3a, myom2a, mical1, tpma, arpc1a, ssh1a, map1aa, klhl17, tmem201, parvab, eps8l3a, hmcn2, pstpip1a, cyfip1, myom1a, arpc3, tpm4a, espn, fhl3b, synpo2b,
ablim2, aif1l, eps8l3b, tmsb, ppp1r9a, fscn1a, fscn1b, LOC108190739, map1ab, twf2b, twf2, lrrc10, parvb, pfn2b, wipf2b, mybpha, phactr4b, clmnb, frg1, capza1b, myoz3a, mical2b, tnnc1a, mlphb, pls1,
parvaa, myom1b, tnnc2.2, cald1b, ppp1r9bb, map1sa, add3b, synpo2lb, dmtn, espnla, antxr2a, shroom4, ttn.2, msrb1a, tpm1, pls3, ssh1b, ssh2b, eps8a, parvg, cap1, capzb, fhl3a, mybpc2b, si:dkey-197j19,
mylkb, tnnt2a, fscn2a, myoz1b, arpc5lb, tpm3, mical3b, cap2, mylka, pstpip2, fscn2b, phactr4a, pfn2a, shroom2b, lcp1, wdr1, si:rp71-17i16, arpc1b, ablim1a, mical3a, myripb, arpc2, gas7a, hip1rb, add2,
eps8l1b, ablim1b, si:ch211-106h4, tmsb4x, shroom3, si:ch211-175f11, ppp1r9ba, vps16, syne1b, shroom1, tpm4b, waslb, twf1b, samd14, si:ch211-207i1, myoz2a, zgc:86896, tmsb2, tmsb1, smtnl2, myoz1a, ssh2a, wasa, mybphb, igfn1,
add1, ppp1r42, shroom2a, neb, wasla, cobll1b, myoz2b, arpc5a, tnnc1b, map1b, mybpc3, wipf1b, map1sb, arpc5b, mybpc1, wipf1a, wasb, msrb2, mybpc2a, arpc5la, ablim3, myom3, pstpip1b, espnlb, wipf2a,
capza1a, wipf3, synpo2la, abracl, obsl1b, myom2b, tagln2, cobll1a, ctnna1, hip1, add3a, syne3, mlpha, nrap, tpm2, shtn1
